Organism: Homo sapiens
Source: Harmonizome dataset GeneRIF Biological Term Annotations
Set type: biological term
Association: gene-biological term associations from literature-supported statements describing functions of genes
Measurement: association by literature curation

Genes (1528):
CENPB, PDIA2, UBE2J2, ITGA3, CCR9, ITLN1, AURKC, PLA2G4A, CXCR4, SLC22A4, SLC10A2, SLC25A14, DEFB104A, SORBS2, HDAC1, MIR34A, HTR2C, COL1A1, CKS2, NRG1, HFE, TNFRSF10A, TLR4, TNXB, RNASET2,
HJV, IFNG, AXIN2, MPO, GNB3, GPR55, GLUD1, PRKCA, TK1, PTPN6, NEFL, MSMB, MFN2, PTGER4, SNX10, STIL, VHL, CXCL1, ATP1A2, MUC5AC, ULBP2, DRD3, MIR135B, RAB9A, LCAT,
GAD1, SIX6, INSR, KSR2, PRDX6, GGH, FGF2, CASP3, DYNC2H1, WNT1, CPT1C, MIRLET7A1, DRD2, MIR208A, STS, RPTOR, NAGA, BMP4, PML, TCF7, CCR2, CDH13, LEPR, PNKP, BCHE,
CCL5, ITGAM, SLC6A4, EDNRB, HNRNPK, LMNA, PLAUR, PRKN, TRAF7, TSC2, GRIA3, FRYL, MIR17, NPM1, NOTCH3, DBH, MT-ND1, ALOX5, ERCC4, PTBP1, C3, TAAR6, AMBRA1, CTSL, DDIT3,
CDX2, PAX2, IQGAP1, MLH3, GEMIN8, HAMP, GLRX2, TERF2IP, CDK5R1, SLC2A4, GLI2, CYP19A1, S100A8, TXNIP, TP63, TSPO, KRT10, TG, FAS, JTB, ABCB1, SYK, ITGB3, MAP3K5, FKRP,
MIR24-1, FPR2, USH2A, SORT1, BPIFA1, CRB2, CXCL9, HPSE, NPC1L1, TNFRSF8, INSIG2, APEX1, AMOTL2, MDM2, COL7A1, GPER1, MAD2L2, CTSD, GPRASP1, NFATC1, RLN2, OS9, STX1A, SCN10A, CCN5,
C4B, CR2, NR1I2, LCN2, ABCG5, IRF4, USF2, RNASE3, PRKDC, PGAP3, NEUROG1, TERT, PSEN2, SP4, CD4, IL18, CSF1, CEP55, CCK, SREBF1, SLCO3A1, HLA-A, IDH1, ZBTB16, ERCC6,
ATG16L1, MECP2, ENPP2, GABRA2, PRKCZ, CHRNA5, TNC, ID4, DGCR8, EWSR1, TBX21, NYX, KDR, DSP, LBP, NOTCH2, ABHD5, FOLH1, ISCU, CXCL8, TJP2, NPAS3, TMSB4X, EPOR, CREM,
SRD5A2, GTPBP3, PRODH, GAP43, HSPE1, SALL4, STRAP, SERPINF1, RFX4, PPP1R12A, ATL1, PIK3CB, INSL3, TNFSF13B, MDFIC, PTMA, SPRED2, CLOCK, SELENBP1, FOS, IRAK1, PRDM1, VEGFC, ALDH1A2, GMDS,
AICDA, DEFB1, MECOM, AHR, CXCR6, ADAM15, KCNJ3, WIF1, VEGFA, ORAI1, PRELP, UBR5, FASLG, ACACB, MIR326, CD28, IRF5, CUBN, GDF15, EPS8, VAV1, CYP2A13, IL13, DDR1, HSP90AA1,
ARL13B, GAL, TRAF6, FHL1, PTGES, BMPR1B, PAX9, HPS4, GCH1, VTN, AR, SMAD1, RPE65, TGFB2, CCL2, COL6A1, NPAP1, NCAM1, APAF1, BRCA1, ALDH1A3, ERBB4, KITLG, SPTAN1, APIP,
FBXO7, AP3M1, MAGEA1, NR2E3, MASP1, PFN1, RELN, SNAI1, RNF213, MAOA, KCNQ1, BCL2, CCN2, SLC25A4, SHC1, MBP, CD40, CHST3, CFLAR, DAB1, AHI1, NCOA2, IL7R, MOV10, ITGAL,
NEIL1, MIR218-2, NR0B1, APC, EP300, TYRO3, SPAST, ACSM2B, PSIP1, TNKS, DNAAF4, ZAP70, LHX3, SFTPB, NUMA1, CP, HHIP, CHRM1, MUC5B, PPHLN1, PMS2, PLXNB3, SLC17A9, FOXP3, CCL19,
KIR2DS4, NUS1, PLD4, MTMR2, CLEC7A, MSR1, IL22RA1, NTRK1, CX3CL1, CRCP, PRPF31, ITPA, KCNN3, CHRFAM7A, CASP14, PPARGC1A, MAPK7, PINX1, FOSL1, CLU, ZNF385B, PDE5A, HAVCR1, MMP7, STX11,
SRC, P2RX7, HRH1, NME1, CAST, EPB41, KRAS, MICU1, GNAQ, G3BP1, LNPEP, GZMB, PIK3CA, NR1I3, HMGB1, AKT1, S100A6, DEFA1, CTNNA1, MIR200C, MIR630, IL9, BCL2L1, NLGN3, MMP14,
SMAD9, GABRG2, CYP17A1, S100A2, DEFB103B, ADORA3, EIF2B5, CPA6, ADH1B, EPAS1, FCGR3B, SATB1, GTF2IRD1, IL33, DNASE1, GPR68, CD86, TH, XPC, MYH7, CASP9, HTR2A, ESRRG, GOLPH3, CNKSR2,
IGF1R, PPL, SETX, GMFB, MKI67, YBX1, SMG1, CASP7, CST3, ZAR1, GNAI2, DNM1L, CYP2C9, HNF4A, GCNT2, TNFRSF14, NLGN4X, SART3, CXCL12, RYR1, NPHS1, GNB1, SLC4A1, C9orf72, MIR146B,
TUSC2, RPS6KA3, PACRG, ERBB2, COL6A3, ACSL4, DNMT1, CD44, AQP9, PARK7, ACE, LCK, TRPV1, PTGS2, PAH, NOS1, TMC8, CASP8AP2, VKORC1L1, PAM16, DHCR24, MAPK10, PMAIP1, GSK3A, DARS2,
LPAR6, SLCO2A1, GABRB2, OGG1, SLC9A3, PTGS1, GAPDH, CASR, LIAS, STK11, PCNA, DLX4, DISC2, PRSS35, MYLK, PTH2, RHOA, GBE1, FGFR3, MIR93, CHGA, CD247, NLRC4, MIR370, DOCK4,
BLTP3A, TWNK, LIN28A, ADAMTS5, GPATCH2, MACC1, CXCL16, SHH, IGF1, ARFGEF2, PLIN5, PRL, MSH3, P2RY2, THPO, NPY, GRN, BDNF, DKK1, GHR, MMP9, TMPRSS2, RAB11A, OPTN, EHF,
FGFR1, BMI1, TAC3, MYO6, ALG1, BSCL2, CSNK2A1, KLRC2, GEMIN7, CD36, RHEB, SLC25A12, ANG, KISS1, PABPC1, NPPB, PDGFB, HBG2, GHRHR, ICAM1, MVK, MERTK, SOX9, HMOX2, WNT5B,
SLC6A8, DLG1, PPIC, EPHA2, ITGA4, CALCA, IL17RC, BAK1, PPP1R1B, FLNA, SLC6A2, PROX1, TMSB10, TREX1, SIM2, PROS1, CDKN1B, PAX5, IFRD1, PPP1R10, JUN, FLT1, MSN, HNRNPA2B1, KLHL1,
S100A7, TNFRSF6B, CNTNAP2, MIR204, PLIN2, CDKN1A, COL6A2, DBNDD1, HTR3A, DROSHA, BRCA2, PTK7, PRDM9, SCARA5, CHRNA3, DOCK8, SYN2, GNAI1, MID1, CD9, NOX4, ADM2, SEMG2, GLUL, FKTN,
TWIST1, RUNX1T1, ITGB2, SQSTM1, BSG, ADIPOR2, MET, SFRP1, SUMO4, TP73, MASP2, CDK6, GPR39, PON2, SCARB1, COMT, NOS3, CGB3, CC2D2A, GNAI3, LGALS3, PLG, TLR9, TNNT2, DNM1,
EDN1, NSD3, TLR7, CYP46A1, TAC1, MATN3, DDC, PLD1, MAPK14, PHB1, TERC, GRIN2B, CD200R1, CD200, MIR181C, CNTN2, OLR1, NRXN1, ADAMTS13, DISC1, CTSG, IRF6, TIMP1, DAO, TFAP2B,
PPARGC1B, NFE2L2, KRT5, CREB1, THBS1, CD27, RAC1, LAMA5, WFS1, SLC4A5, SDC1, HNMT, JAK2, VKORC1, AFP, BBC3, CD38, OR1D2, KPNA2, SCN1A, MTNR1B, LTF, RIPK1, IGES, PPP1CB,
PER3, SBF2, SLC17A6, FCGR2A, PTP4A3, AMH, TPM4, MIR125B1, THAP1, PTX3, TNNI3, ALPL, MIR22, IL3RA, POP1, RELA, CCR7, PPARG, NFATC2, MCTS1, DHX32, TMPRSS6, HSP90B1, PON1, ADAMTS1,
RXFP1, GPX3, HSPA1A, ACKR3, PRKAR1A, OPA1, GPR119, PTEN, AXL, XPO1, MTNR1A, SOBP, IGFBP3, DYRK1A, USH1G, CCL3L1, NFKBIL1, SOS1, BIRC5, LECT2, MMP13, MIR146A, SLC8A1, FST, IAPP,
CD80, IL2, PCDH17, AHSG, MYC, MT-CYB, CTNNB1, CA2, HES1, ANGPT2, CYBRD1, CHRNA4, KLK14, TPH1, UCN3, NUTM1, DAOA-AS1, SRGN, MUS81, IL7, TGM2, P2RY1, CXCL13, PRKCD, ARF6,
SLC1A1, MICA, PTPRC, HSD17B1, TP53, TNFSF11, FUS, CD34, DRG1, SP1, CXCR2, IL36G, SERPINE1, PTTG1, IL17A, CTTN, MCU, SNRNP70, AGTR1, COL2A1, CXCR5, ABCC3, SAA1, ARG1, SLC26A3,
TFG, IGKC, SCARA3, CCR5, STIM2, IKBKB, MAPK8, ABCA4, SCNN1A, SGCE, IL1B, TNF, PRKAB1, IL15RA, FOXF1, MIR222, TIMP2, FNDC5, IRGM, OSM, PDGFA, PTPN12, DYSF, LEP, GCLC,
CSF1R, SLC28A3, MYL4, IL1A, IRF3, ATP1A1, TNFRSF11B, CYGB, SHBG, DES, ESR2, IL6, SLC31A1, CAV1, GRIN1, GAS1, CDH1, BAX, TNFRSF4, AKR1C1, IL10RA, MLC1, ATM, MYH9, FOXA2,
S100A9, TRIP6, MIR155, GHRL, SLC40A1, PRDM2, CLDN2, CAT, ADRB2, IL6R, SAR1B, HSPA4, WARS1, POLG, ALB, RUVBL2, TNFSF10, GHSR, ATRX, PQBP1, BAIAP2, SOCS3, ALK, RAB27A, A2M,
CD274, TBK1, YY1, MMP2, CASP5, HNF1B, PTGDS, NFKB1, NEUROD2, SLC25A27, KCTD9, SOD1, MIR221, C2, JUP, CTNND1, NANOS1, KCNIP3, APOE, LRP1, KRT19, CKM, TES, CENPA, VAV3,
MUC1, KRT14, SST, MAPT, SYVN1, PRKD1, MIR10B, MIR1-1, CCNA1, POF1B, CD99, TRPS1, RNASEL, TRIM21, RAPGEF3, SPMIP6, HCRTR1, DAXX, ABCG2, EZH2, MYOC, DRD1, MEN1, CFH, ACVR1B,
BMP7, CAMK2A, TRPC6, PLN, ACVRL1, SLIT3, UCN2, RUNX1, ARHGAP32, NR3C1, SRY, BCL6, ESR1, TGFB3, CCND3, TDP1, CALD1, ACP1, REV1, PRKCE, PGF, TLR2, ITPR1, MAGEA12, FFAR1,
CCND1, AQP4, WDR5, CIITA, GRM7, ZFP36, TGFBR2, S100B, UBR7, IGF2, TRPC1, ZEB2, PTHLH, UBC, CCN1, HIF1A, TCL1A, FAT1, CRHR1, ABCC1, F2R, SMAD3, LGR5, TSC1, NPC2,
TLR8, TOP2A, NR4A1, RHOB, HPSE2, PRM2, AQP7, FGD1, LOX, THY1, ADGRB2, CC2D1A, B3GALNT2, PIK3R1, ABCC4, CYBB, FUT1, GAA, ITPR2, PTH2R, CRISPLD2, AURKB, TIAM1, RICTOR, VSX1,
GABRR2, SH2D4A, LTB, ERG, GEMIN6, RHOT2, GPC3, HSPB1, EXOSC3, APOBEC3B, HLA-G, PAEP, MIR195, MBD1, NANOG, PRKAR2A, GJB2, SLC9A6, PSEN1, BIRC7, CLPX, SBK1, ATP12A, CYP21A2, NR1D1,
TMC6, CTSH, SNIP1, HRH2, BLOC1S1, DEFB4A, GJB4, HLA-B, CAPRIN1, MAGEA2, CLDN1, TCF3, NOD1, PLCB1, RIPK2, UBQLN2, PLAU, HNRNPD, HBB, NF2, RDX, DNM2, RIN2, DAOA, CD22,
AFG3L2, NOD2, PDGFRB, SHOC2, LYL1, FYB1, MIR92A1, ADAM17, FOXG1, CLDN7, COCH, SPRED1, TNFRSF10B, ELAC2, TNFRSF19, FLT4, ERBB3, CD40LG, RCAN1, PDX1, CASP8, HGF, IL21, SCN4A, EGF,
RHOT1, CDKN2B, MST1R, ITGAX, ALDH2, VWF, NLRP3, IL4, NGF, HCRT, RASSF1, ARX, ADIPOQ, HPGD, TRAF1, MAGEA3, SP7, SLC5A5, CCNE1, SIGLEC5, S100A4, SLC18A2, DGKH, AGER, PDGFRA,
IL1RN, MC3R, UMOD, CYP27A1, AQP2, CACNA1A, SOAT1, MCAM, MICB, ALDH1A1, MIR616, MC2R, CDKN1C, MME, ADIPOR1, SLC29A1, SLAMF7, PDCD6IP, LPL, ULBP1, IL23A, GABRB3, XAGE1B, SRPX2, KMT2A,
GSTT1, SMARCA4, CHRNB4, ITGB1, CDH11, BACH2, ADAM10, SNCAIP, MIR30C1, MIR218-1, CD7, ENG, AMBP, GPR65, PRKACA, RAD23A, SPP1, STAG3, TCF7L2, TRB, GBA1, SLC25A6, XCL1, MBL2, DARS1,
ASMT, PLSCR1, GNE, LIM2, GRIK2, CYP26B1, RB1, MYH14, EGR1, PSPN, MSH2, GSK3B, ETV4, SERPINB5, TRPV6, TYMP, CHUK, ALCAM, MTHFR, KIT, ABCG8, MEFV, SATB2, IRS2, FLT3,
MUSK, CRPPA, KMT5B, OPRM1, SIRT1, AURKA, SORL1, F2, NAMPT, RASSF3, CRYAB, STUB1, CCL4, NDUFAF2, TACR3, TNFAIP3, PAX8, STAT4, MRPL37, HLA-E, XRCC1, PKM, S100A12, DUSP22, PAX6,
MIR30C2, ADAMTS4, ADRA2A, KLC1, LAMA2, CHEK2, POU2F2, OXTR, CRP, PAK1, LMAN1, RBMY1A1, COL4A5, CNR1, TIRAP, PGR, CPEB1, NOTCH4, PPP2CA, ABCA1, KIF17, IRS4, CRHR2, MYOD1, ABO,
TNFRSF11A, PARP1, STAT5B, CFAP418, CEACAM1, HAS1, GUCY2D, HSPD1, CXCL10, RPS6KA2, RET, HTRA1, PLAGL1, CLEC4A, CHN1, F2RL1, SCN5A, NPSR1, INS, TAF15, MFSD8, CYSLTR1, CYP2E1, PLEC, NEWENTRY,
IDS, CCL15, COMMD1, CD24, MMP1, COL3A1, COIL, PNPT1, GSS, AZIN2, EGFR, IL22, FURIN, APOA1, H2AX, UBAC2, UBE2T, INHBA, TNFRSF1B, S100A1, CTSE, AGTR2, MIR15A, VIM, GSN,
NUPR1, LGALS1, SEMG1, PRKCH, RUVBL1, SLC16A2, APBA1, SETD2, AOC3, LRP6, OTX2, KLF6, AMHR2, CD33, SOCS1, FGFR4, PKD1, EPHB6, GPR78, SMAD2, PTPN22, TGIF1, IL21R, AIP, LGMN,
PPP1R16B, CCL3, TNFSF13, TPM2, FOXE1, HBA1, IGBP1, NTRK2, KDM1A, SMAD4, ADORA2B, BRAF, VDR, SOD2, HTR1B, NCF4, NRDC, CR1, ARMS2, DNAI1, NQO2, PRC1, RAD52, RXRA, HSD11B1,
FMR1, MTOR, TRDMT1, MLH1, PLA2R1, IRF1, UCP3, HLA-DRB1, CNOT9, SCO2, WNT10A, IRS1, CAPN10, TNFRSF1A, PRNP, VAV2, FHIT, GH1, CX3CR1, HEY1, ZNF326, PKHD1, NRTN, VCAM1, TLR3,
MIF, FOXO1, DMP1, CBS, CD14, GLCE, NR0B2, LRP2, SOST, IGFBP6, TNNC1, ISL1, IGF2R, CENPF, PLA2G7, PLD2, LOXL1, PIN1, SNCA, FGA, PDCD11, CYP2B6, CAPN1, LMTK2, TNFSF18,
POMT2, MYO10, STAT3, DTNBP1, CHRNA7, AVPR1B, JAKMIP2, HMOX1, GSTM1, MIR325, CFTR, MIR133B, PPIB, ABAT, CDK5, TACR1, SV2A, ACTN1, ABL1, TACR2, IL15, STAT5A, CASP1, CDKN2A, PRTN3,
DPP4, NQO1, DNMT3B, NCF1C, MIR141, UGT2B17, HTR3B, MAPK1, CYP1B1, FBXL2, TRPC3, KLK3, HLA-DPB1, APP, ELANE, PROM1, GATA4, ATP2A1, CAP1, MIR21, CREBBP, ITGAE, KLRK1, TGFB1, CYP26A1,
UCP1, NRGN, ANO1, BACE1, ATP13A2, RETN, CYTH1, HUWE1, EDA, RS1, PTPN11, CDC42BPB, SLC14A2, PRSS1, CASP2, AKTIP, TFPI2, EXOSC10, ERCC1, CCR4, TGFA, E2F1, KRT16, FBN3, PDIA3,
F3, RAPGEF4, OCRL, TNFSF4, IL2RA, DRD4, FAP, P2RY6, PTK2, IL10RB, IFNL1, HTR1A, SERPING1, IGHG1, USF1, IFT88, KIF11, DCLRE1B, PKP3, PLA2G6, JAK1, SPRY2, PECAM1, LAMTOR5, SLC26A6,
MAP3K7, NR4A2, STAT1, EEF1A1, TNFRSF18, TTR, IL10, AQP3, ATN1, DGUOK, SPRY4, QPCT, FES, HBG1, TRAF4, ICOS, MAOB, LRRC4, NR3C2, GUCA1A, MYB, WWTR1, GJB1, JAG1, PANX1,
LEF1, SOX3, SRD5A1, SMG6, CTLA4, EARS2, ELAVL1, GABRR1, NOTCH1, CAMP, TAB2, UCHL1, MBD2, NDUFAF1, BCL11A, PDCD1, POMC, FGFR2, PPP3CA, ZNF141, MMP3, TRPM8, SEMA3A, HSPA9, SFTPC,
ARTN, TM4SF5, GDNF, ATG5, NOS2, ACHE, EFEMP2, MEIS1, CXCR3, NBN, PIGR, VAPB, IL6ST, AQP1, GABRA6, PRPF19, IL24, XRCC5, STIM1, GSTP1, MTRR, MED1, PDPN, CTCFL, VIP,
LOXL4, PPARD, FBN1, FOXM1, GRIK1, BECN1, FKBP5, NTF4, OTC, DSG2, HDAC6, KLHDC8B, AKR1C3, SP110, NEU3, PRKAA2, LRRK2, MSX1, SLC6A3, PTN, NISCH, UCP2, IRAK4, CAV2, WNT3,
VCP, CKB, TPH2

Gene list: involvement
